Organism: Mus musculus
Source: PathWhiz, Enrichment Map gene sets
Note: members projected from human orthologs

Genes (11):
Fah, Farsa, Farsb, Got1, Gstz1, Hgd, Hpd, Il4i1, Pah, Tat, Yars1

Pathway: Phenylalanine and Tyrosine Metabolism
Identifier: PW000042
